Organism: Mus musculus
Source: miEAA, GO Annotations indirect mature

microRNAs (12):
- mmu-miR-1954
- mmu-miR-2136
- mmu-miR-298-5p
- mmu-miR-3066-5p
- mmu-miR-3473d
- mmu-miR-378a-3p
- mmu-miR-434-3p
- mmu-miR-453
- mmu-miR-5106
- mmu-miR-674-5p
- mmu-miR-7a-5p
- mmu-miR-7b-5p

microRNA set: RNA polymerase II activity (GO:0001055)
